SPRR4 (Homo sapiens): relations recorded in curated interaction databases

SPRR4 interacts with APP (BioGRID) [PMID 21832049]; HSPA8 (BioGRID) [PMID 32687490]; USP2-AS1 (BioGRID) [PMID 36359803].